# GO0033962 cytoplasmic mrna processing body assembly

Organism: Mus musculus
Source: miEAA, miRWalk GO mature

microRNAs (7):
- mmu-let-7b-5p
- mmu-miR-122-5p
- mmu-miR-223-3p
- mmu-miR-301b-3p
- mmu-miR-324-3p
- mmu-miR-451a
- mmu-miR-7b-5p
